# BL7864 (RAPGEF1)

Organism: Homo sapiens
Source: Harmonizome dataset NURSA Protein Complexes
Set type: protein complex
Association: protein-protein complex associations by identification of protein in complex recovered using IP-MS
Measurement: protein complex by immuno-precipitation followed by mass spectrometry

Genes (43):
ACTBL2, ACTG2, CAMK2B, CAMK2D, CAMK2G, CD274, CEP170, CEP97, CTNND1, EEF1A1, EPS15, GCN1, GSTM3, H2AC7, HSP90AB1, HSPA1B, HSPA2, HSPA5, HSPA6, HSPA8, ITCH, KARS1, MYG1, PRPF4, RAPGEF1,
RPL7, SAP30BP, SF3B1, SF3B3, SNRPA1, TOP1, TRMT1, TUBA1C, TUBA3E, TUBB, TUBB2A, TUBB4B, TUBB6, UBQLN1, UBQLN4, VIM, WDCP, ZNF256
